Organism: Homo sapiens
Source: Enrichr library DisGeNET
Set type: genes associated with a disease
Resource: https://www.disgenet.org

Genes (40):
TLR2, TLR4, SELL, ICAM1, PCSK9, ADM, F5, TFPI, LMNA, CBS, ELN, THPO, MSTN, EFNA5, ABCG5, JAK2, MPL, CCR5, APOB, RASGRF1, NNMT, LDLR, AGXT, F2, CRP,
IGF2R, MMP9, F3, LDLRAP1, VEGFA, SOS1, NOD2, ZC3H12A, PLAU, TNFRSF1B, F8, ABCG8, MTHFR, PLAT, LOC102724560

Gene list: Arterial Occlusive Diseases
